Gene list: Phospholipid metabolism
Species: Homo sapiens
Database: Harmonizome dataset Reactome Pathways 2014
Description: The chemical reactions and pathways involving phospholipids, any lipid containing phosphoric acid as a mono- or diester. (Gene Ontology, GO_0006644)
Link: http://www.reactome.org/PathwayBrowser/#/R-HSA-1483257
Set type: pathway

Genes (138):
ACHE, AGPAT1, AGPAT2, AGPAT3, AGPAT4, AGPAT5, ARF1, ARF3, BCHE, CDIPT, CDS1, CDS2, CEPT1, CHAT, CHKA, CHKB, CHPT1, CRLS1, DGAT1, DGAT2, ETNK1, ETNK2, FIG4, GNPAT, GPAM,
GPAT2, GPAT3, GPAT4, GPCPD1, GPD1, GPD1L, HADHA, HADHB, INPP4A, INPP4B, INPP5D, INPP5E, INPP5J, INPP5K, INPPL1, LCLAT1, LPCAT1, LPCAT2, LPCAT3, LPCAT4, LPGAT1, LPIN1, LPIN2, LPIN3, MBOAT1,
MBOAT2, MBOAT7, MGLL, MTM1, MTMR1, MTMR14, MTMR2, MTMR3, MTMR4, MTMR6, MTMR7, OCRL, PCYT1A, PCYT1B, PCYT2, PEMT, PGS1, PHOSPHO1, PI4K2A, PI4K2B, PI4KA, PI4KB, PIK3C2A, PIK3C2B, PIK3C2G,
PIK3C3, PIK3CA, PIK3CB, PIK3CD, PIK3CG, PIK3R1, PIK3R2, PIK3R3, PIK3R4, PIK3R5, PIK3R6, PIKFYVE, PIP4K2A, PIP4K2B, PIP5K1A, PIP5K1B, PIP5K1C, PISD, PITPNB, PLA2G10, PLA2G12A, PLA2G1B, PLA2G2A, PLA2G2D, PLA2G2E,
PLA2G2F, PLA2G3, PLA2G4A, PLA2G4B, PLA2G4C, PLA2G4D, PLA2G4E, PLA2G4F, PLA2G5, PLA2G6, PLAAT3, PLB1, PLBD1, PLD1, PLD2, PLD3, PLD4, PLD6, PNPLA2, PNPLA3, PNPLA8, PTDSS1, PTDSS2, PTEN, PTPMT1,
SACM1L, SELENOI, SLC44A1, SLC44A2, SLC44A3, SLC44A4, SLC44A5, SYNJ1, SYNJ2, TAFAZZIN, TPTE, TPTE2, VAC14
